NF1
Homo sapiens, Harmonizome dataset NURSA Protein-Protein Interactions

neurofibromin 1. This gene product appears to function as a negative regulator of the ras signal transduction pathway. Mutations in this gene have been linked to neurofibromatosis type 1, juvenile myelomonocytic leukemia and Watson syndrome. The mRNA for this gene is subject to RNA editing (CGA>UGA->Arg1306Term) resulting in premature translation termination. Alternatively spliced transcript variants encoding different isoforms have also been described for this gene. [provided by RefSeq, Jul 2008] (NCBI Entrez Gene Database, 4763)

Link: http://www.ncbi.nlm.nih.gov/gene/4763
Set type: interacting protein
Association: protein-protein associations by co-occurrence of proteins in complexes recovered using IP-MS
Measurement: protein complex by immuno-precipitation followed by mass spectrometry

Genes (11):
DIRAS2, TBC1D15, FADD, ZNF609, RFX7, RFXAP, CLPP, RFX5, RABEP2, RFXANK, GNL3
